ETV2::FOXI1
Homo sapiens, Harmonizome dataset JASPAR Predicted Human Transcription Factor Targets 2025

Link: https://jaspar.elixir.no/matrix/MA1942.2
Set type: transcription factor
Association: target gene-transcription factor associations predicted using known transcription factor binding site motifs
Measurement: association by computational motif search

Genes (2500):
H4C15, NME8, SLC39A13-AS1, H3C7, CT45A8, GYPE, RNFT2, ALDOB, SPRING1, DMTF1, CT45A7, PPAN-P2RY11, PLEKHA3, ISY1-RAB43, ASPHD2, THOC3, TRIM26, ALG10B, TOX4, TG, MPZ, BTN2A2, H2AC11, FAM25G, MPG,
FRMD4A, FASN, PRDX5, SLC38A5, CD200R1, ACSM4, PEDS1, SULT1C4, FAM111A, KRTAP5-11, TREML2, ZNF564, CUL1, IL37, PTP4A1, MTMR9, PIK3C3, FAM110A, CEACAM21, SH3BGRL, ZP4, HCAR2, CFAP73, CDH24, CRLF2,
ANKRD66, ALPK1, OR1L8, CD1B, GPR31, RNASE3, SLC16A9, XKR7, CXCL10, OR2A4, P2RY8, LRRC63, BRDT, RNF169, IL17RA, SENP8, ACSL4, VIPAS39, XPNPEP2, KRTAP29-1, COG8, UGT2B28, HTR3D, COPS3, CT45A10,
USF1, H2BC4, AMBRA1, NCK2, GCLC, IL1RN, SPATA17, GOSR2, HCAR3, TSPO2, RAB3GAP2, SYNPO2, HLA-F, EPS8L2, EGFL7, ZP2, PCDHGA4, KRTAP4-3, OR51V1, NDUFV2, ZNF160, SCARB2, PHOX2A, FILIP1, SMIM35,
C3AR1, OXLD1, CCDC137, KRTAP3-2, SETD7, MGST1, ICAM3, TGFBR1, OR4S2, ABRAXAS1, SIRPB1, ASRGL1, ZNF101, NFILZ, MTMR2, SLAMF8, S100A9, KRT15, DUSP19, CFI, TMEM107, RORA, EBF4, NRSN2, HGS,
CELA2B, MOGAT2, ZNF14, FEN1, GOSR1, RAPGEF5, NEGR1, PIGU, BCHE, CASC3, PARP10, LGALS12, DHX29, FA2H, SIRPG, LGALS7B, NKTR, PRMT6, TAS2R43, SERPINE1, PAPPA, RNF150, ZNF883, ZNF366, UGT3A2,
UGT2B10, PDE4DIP, MPP2, SERPINB8, NCLN, SERPINE3, NUDT19, OR56A5, ARHGAP28, TAS2R31, PTAFR, KLHL10, SCCPDH, GOT1L1, SLN, LINC02893, SMIM30, FAM209B, ZNF19, ATP6V0B, ANKRD40CL, TYRO3, NCF1, AKNA, GPX1,
TARM1, NUPR1, TXN2, HECTD2, SMIM18, TNNI3, ZNF484, PCNX4, SCNN1G, NDUFA2, ARHGAP31, ARHGAP11A-SCG5, CD207, ZNF488, AZIN2, ZSCAN10, CLN3, PLCXD1, YY1, SLC10A2, GABBR1, MMP25, LACTBL1, GPR152, RNASE6,
GPATCH2, PPP5C, CCDC182, NT5E, PDAP1, GXYLT1, PINX1, TNN, GNB3, SNAP23, ZNF106, HERC2, RNASE7, ZKSCAN2, LPIN3, TMEM161B, PLEKHG7, OR4F29, OR4F16, COQ8A, OR12D2, SEMA6D, BNIP2, AP4E1, GPR149,
OR1D5, KCNH8, NANOS2, ACTG2, GPR146, SF3B5, ERC2, C2CD4A, MALSU1, FSBP, PARS2, BCR, GTF2IRD2B, LOC124905743, COQ10B, ZSCAN9, EIF3D, ARL16, ZNF3, MRPS21, GTF3C3, LRRC53, CSRP1, POLR1B, OR2AE1,
IRAK3, SPACA3, LCE3E, PRICKLE1, TMEM258, L1TD1, CSTA, KRTAP10-11, LCK, MRPL30, MPZL3, HMGXB3, GLB1L3, GHDC, EPGN, ANKK1, PCDHGC5, ROBO4, PICALM, KRTAP5-2, LHFPL1, POF1B, GHRL, LSMEM1, MTNAP1,
MARK1, KIAA2012, GRIA4, RDH16, B3GNT6, MIER1, DNAI4, CCN4, LY6G6F, NPEPPS, BLVRA, SLAMF6, MYH16, CHCHD2, CAPN11, RGL4, TEDDM1, COX17, MYL10, TAAR5, LILRA6, GPA33, IGFLR1, LY96, TRAM1L1,
TRMT112, CLDN18, AGMO, IL3RA, GOLT1B, RECQL, CYP4Z1, NPY4R2, ANKRD45, SLC9A7, CACNA1A, CNOT6, ASCL1, GPR55, OR10A6, MAPRE2, NQO2, MTRFR, SPEM3, TMEM212, PDXDC1, SLC39A9, NDUFAB1, DEFB115, DNPEP,
ZFPM1, SLC35E1, CYSLTR2, SF3B4, GRAPL, SIGLEC15, ATP9B, ABHD16B, EPCIP, AVIL, PIGB, NUP155, OR10G2, MRPS18C, PDE8A, KRTAP5-7, UBA6, KLHL18, PGAP1, DEF6, RASSF3, SIGLEC12, KCNN1, MYO1A, VAMP7,
KRTAP16-1, SHOX, TERB2, RAB33B, C5AR2, SET, MPHOSPH10, MCEE, KRTAP3-3, MTREX, MMP28, KLK10, CLEC1B, KRTAP10-6, SPANXA2, TNFAIP6, OR12D1, ARMCX4, ANAPC16, CYP27A1, KCTD18, MRAP2, SPNS1, RABGAP1, FICD,
AHSA1, PKN1, FKTN, KRTAP8-1, SPAG8, TMEM220, CD163L1, SRP19, SOAT2, WDR41, ZNF45, LCE3D, CST7, DNM3, BAAT, CCNT2, ATN1, SMTN, MEST, SGK3, SLC13A1, NCF4, PMF1-BGLAP, SCIN, OR5K3,
SPRR2F, CHI3L2, HAPLN4, SPATA31A1, SPATA31A7, SPATA31A5, SPATA31A6, TP63, PPP1CB, SETD6, DMRTC1B, DDX18, PSG8, BIN3, REPIN1, PAPOLA, RPS6KC1, LYZL1, TUBGCP5, NT5M, BEST3, CENPW, OR5P2, CALML6, KRT39,
SAXO1, PCDH15, ZNF124, BIRC2, ECT2, TEKTL1, OGFOD1, CCDC70, UBAC1, TACR1, DOC2A, OPN1MW3, GNG11, TAS2R38, SGPP2, REG4, MEF2C, NOL6, SCRN3, CIRSR, SCAMP4, CNOT4, CDC27, CD99, CCNY,
BCL2, OR11L1, IRX5, MOSPD1, UGGT1, GDF15, CSF2RA, NANOS3, LUZP4, SLC6A1, POC1A, TMPRSS11A, KRTAP4-8, ZNF674, RAB14, DHDDS, OR2T5, GBP7, CHTOP, SLC39A1, RNASEH1, PI16, MPLKIP, CDC37L1, DAO,
SNX20, MECP2, RNASE2, H2BC12, ALKBH8, CCDC149, RPL13A, FBRSL1, RPS5, ARHGAP11B, APOBR, ELAPOR2, GABRB3, MRGPRG, GLRX3, STOML3, MRPL24, SLC48A1, MON2, CORO1B, PRR32, AGGF1, SYT12, FGF1, SLC26A11,
METTL21C, IRAG1, MICU1, CAPN13, SUMO4, TSBP1, CD79B, VWA2, HNF1A, PRMT8, THAP10, CABP4, OR4F21, UBXN11, SERPINA9, OPA3, GABRB1, GABRA4, SELENOP, OR7E24, CCL23, OTOR, HMBOX1, INTS9, ZNF676,
KRT7, CLTC, ZNF705B, APEX2, TSPAN10, HNRNPCL1, PDE4D, MVP, COMMD3-BMI1, P2RY2, ANKRD37, BTN3A1, TMPRSS5, FAM237B, PPIL3, PITRM1, KCNMB3, CLEC12A, BAG2, OR10AD1, BUD31, BHMT, SLPI, SPRR2A, XPO7,
SOS1, TMEM69, OR2M7, AHNAK, PPRC1, DCLRE1B, ZNF737, MS4A7, MS4A14, OR51I1, KRTAP26-1, HSD3B1, ZFP91, SNRNP25, CSF3R, EFCAB7, LIX1, POLK, PDCD4, SLC1A3, SLC8A2, SELENOS, SUCLG2, SLAMF1, CRYGS,
HERC3, LDB2, LIPM, KCNJ6, SART3, ABHD16A, AK2, OR5J2, DDOST, TAF2, FXYD6-FXYD2, TNFSF10, CST11, FPR3, ZNF83, IQCF2, DDX49, THSD4, FADS2, LPGAT1, IVL, ARHGEF18, OPCML, ZNF579, RINL,
COL5A2, LRIT2, ATP2B4, FAM90A17, FAM90A16, FAM90A9, FAM90A15, FAM90A20, FAM90A5, FAM90A13, FAM90A8, FAM90A18, FAM90A14, FAM90A3, SPINK9, CNPY2, PPBP, RNF43, HNRNPCL4, USP26, ZNF561, TANK, ALG1L2, MREG, TAX1BP1,
OR10S1, POTEF, ASB5, RPTN, CSNK1G3, CEP83, FHL5, SEMA6C, TSHB, LIAS, RPL9, CDK5R2, APPBP2, SNAI2, LAMP5, MT1G, OR4K3, ADPGK, DEPDC1B, S100A7, OPN5, SLC7A8, OR52B2, NID1, SDE2,
OR2B2, TIGAR, GIMAP2, KRTAP6-2, PRRG3, PSG6, GRAMD4, AREG, ADAMTS6, PCDHA4, CCDC32, TMEM109, TPTE2, AGBL2, STPG2, ERICH2, CALHM1, DERL3, VAT1L, COL6A3, TENT2, C1QBP, GRIK5, RCAN1, SIRT7,
TMEM106B, PCDHA9, VGLL4, PATL2, B2M, GNL3, XCL1, OR1D2, CCNB1IP1, GRXCR2, RAB43, SUN3, HERC4, TGIF2LY, TGIF2LX, JPT1, LEPROT, GFRA2, OR2AP1, TSPAN18, TBC1D3I, ZNF852, MKRN3, STK24, OR52A1,
CRNN, ATP2A1, PSMD7, ZFP3, LRRCC1, EPHX4, PLAA, PAGE2B, OLFML2A, GPR42, ICE2, CSRNP3, PTPRC, PRAMEF10, OR5F1, PLD4, CCT3, OR8D1, STK4, DUSP22, GABRR3, NEDD9, PARP9, ZNF397, PI3,
SPRY3, FYCO1, SLC16A3, GPR83, CP, OCSTAMP, RSL24D1, MMGT1, NAIP, HTRA2, PPDPFL, CCDC171, CMC4, DHX34, TM4SF19, APAF1, IKBIP, CHRM5, OR52B4, CARD6, TARS1, XPC, BLM, PRKAG3, CNTF,
PCDHB15, CAMK2B, TTC36, FGFBP2, LYPD4, TMEM35A, NR4A1, MMP12, ING1, MUSK, SNRPA, USF3, PGPEP1L, ISL1, BROX, ACTR2, EOLA2, GARNL3, DCAF4L2, H2AL3, TIRAP, POLA2, SCGB1A1, STX7, PNKD,
SLC25A2, TTF1, ARHGAP4, UPK2, ERH, H3C13, LCN9, HEATR9, MUC20, KRTAP9-8, SLC34A1, COX8C, REP15, CFAP300, GYPB, PTRH2, PDHA2, RAD51AP1, KRI1, PDCD2, PLA1A, CAPZA3, PLCZ1, CTSS, DRC8,
IFNA16, CD33, TMT1B, CAMK2A, PGK2, CD6, APOBEC3D, CENPK, HAO1, KRTAP4-11, TRMT2B, CRYGB, GMEB1, LCE3B, HS6ST2, LRRC66, EPCAM, POLR3G, FAM234A, EMG1, MESP2, RBMY1D, HRCT1, CBX8, FBRS,
EIF2AK1, MRPL13, TYW3, SPRR2G, GRM3, ZC3H11B, OR8K5, QKI, HELQ, RPE, AP1M1, TCEAL2, NRDE2, ATF6B, CCDC169-SOHLH2, IQCF3, STBD1, ANXA5, RND3, CPXM2, MTNR1A, ZC3H15, TAS2R46, OR2T10, FAM135A,
PPID, FCF1, AREL1, QARS1, WDR5B, PRSS58, NEK2, RBM25, ATP5PB, IFT74, SNX2, PMS2, AIMP2, ZNF775, TOM1L2, SH2D3C, CIROZ, DNAJC13, CT45A5, P3H1, MLST8, VEPH1, SNRPG, TCEAL6, DRC3,
FAM170A, CRISP1, RASSF9, ZNF213, RIPOR2, COPS8, FANCL, ZNF582, DEUP1, FOXD4L1, CCDC90B, THYN1, ACAD8, UBE2Z, AURKB, SNX31, ABI2, VSTM1, THUMPD3, SRGAP2, PRPH2, RUMY4, ZNF528, NUP210L, OCM2,
TXLNB, SEC24A, ZNF483, GAPVD1, MARVELD1, HLA-A, BRINP3, SYNPR, YIPF6, YKT6, MEI4, PTH2R, ASF1B, TGFB2, KLF11, ALG12, RPS21, RAB38, ADAMTS13, SKAP2, DNAJB8, CCM2L, SLC39A6, ANTXR1, TYROBP,
GLRA3, CACNA2D4, SLC16A12, AXDND1, GTF2H5, SERAC1, RUNX2, OR8G5, PCDHB14, ZWILCH, SLC18A1, OR13C9, TAL2, ARIH2, RSPH1, MTFMT, TTC7A, DIO2, AGAP6, GCC1, HJV, CHMP4B, UBE2D2, RUNX3, LMNB2,
TAF1A, HMHB1, MEIS2, IL17F, RGSL1, CEP164, ZFP14, OR8J3, FKBPL, MBD3L2B, DET1, TMPRSS13, OR7G1, THBS1, ZNF574, ENG, RNF103-CHMP3, DCTN5, PALB2, CNTNAP4, REXO2, TAF11L7, RRAGA, DDI2, SLC27A1,
MC2R, RNF212B, MRPL1, MSRB2, CCL17, PLA2G4A, ATL1, IFT56, NRAS, SPPL2A, STEEP1, VCF2, ISCU, IL17B, CXCL1, CKS2, TMEM35B, IREB2, ASCL4, OR6A2, CD40LG, GCC2, NEIL1, ITM2C, PDE7B,
MSN, OR5H1, MLKL, ACAP1, RERE, PLPP5, FCGR2A, GRPR, CHCHD3, CENPS-CORT, DRICH1, AGAP9, KRTAP2-3, OR8B4, OAS3, MMAB, DMXL1, ST3GAL3, ENOX2, LRAT, UEVLD, MISFA, C1QTNF1, ADAMTS12, TINAGL1,
SPATA31G1, RHOF, BORCS5, CREB3L2, ZGRF1, UBE2Q2, ADAT3, TMSB10, COG7, OTUD1, SLC44A3, XRCC1, ARHGAP1, NLRP2B, AP1G1, ZMAT4, RGPD6, WASH8P, MS4A6E, DUSP12, ZXDA, BEX4, LILRB1, GP2, CDYL,
GPR62, ETS1, PSG4, CD200, ATOSA, GRIA2, CDK16, LHX8, GNAO1, ELP4, IMMP1L, CLRN1, HPS1, OR2T2, DCST2, DCST1, NKD2, PIK3R3, RAB42, CMBL, MEOX1, DYTN, EIF4A1, FANCC, CA1,
ARFGEF3, RPL15, KRTAP10-3, CHMP7, FNDC7, PTCD1, SPINT2, OSER1, LRRC27, KIF1C-AS1, VN1R1, PMEL, SOX4, ZDHHC7, OR13A1, STK32C, SMNDC1, RXFP3, DDX20, ANKS4B, SPINT1, INPP1, VSTM2B, DSPP, IFNA1,
FAM120AOS, TMPRSS4, OR2A42, CDH19, UCN2, TRAPPC3L, CYP4F11, NUDT21, VEGFD, ZNF57, HLA-DPA1, AP1AR, ALOX12B, S100A13, ZNF479, COX16, SH3TC2, NBPF3, ANKRD55, PSMA7, SLC39A2, WDR64, CAV2, OR2S2, SLC35A3,
FCRL1, OTOL1, ZNF229, GLIPR1L1, NUTM2F, SLC37A1, MGARP, NT5C3B, RRH, NOD2, SPTSSA, AJM1, HPRT1, AGPS, CDC50A, ZNF723, LCE4A, MICAL2, PRR9, FAM53A, SAA2, C1GALT1C1, OR6B2, ZNF625, BAZ2B,
LMAN1, PTPN22, TMEM174, XNDC1N, TPSAB1, KLC3, DOCK3, AAR2, RMND5B, OR5L1, GPNMB, TIMM17A, UTP15, ANKRA2, LYPD6, CYTIP, ZNF30, BRK1, RNASE11, QTGAL, PKN2, VIT, ZNF155, NUDT10, PTPRG,
IL12B, NBPF10, MGST3, RAB10, CPQ, PEDS1-UBE2V1, WDR3, WIF1, SERPINA7, TOGARAM1, NAT8, CLEC4C, TTF2, APPL2, FAM32A, FAM177B, OR52R1, RTCA, CD70, TXNIP, SEMA3D, DUSP11, PHLDB3, LINC02762, FIP1L1,
A2M, IZUMO1, PUS7L, CALM1, PAFAH1B2, TM4SF5, ZNF679, SHC4, MUL1, TRNT1, IL5RA, ZNF208, TRIM11, BBIP1, TUT7, SLC67A1, TREML1, ZNF407, ZNF660, PIK3CG, LIPT2-AS1, KTI12, KMO, PRR20E, HSD3B2,
CCL20, CYP4B1, COA6, TMC8, SNX7, SMC4, ZNF727, GPBP1L1, SIRAL2, ARMC3, SEPTIN7, APOBEC3B, SAMD11, TAF1L, TACC1, ZNF334, GDF6, ZNF669, COMMD3, DNASE2B, ZNF596, ZNF550, VCY1B, RAB27B, NBDY,
UFD1, TNFSF13, CLEC18C, CHMP1B, TBCK, ACOT13, TDP2, PTPDC1, ARPP19, ZBTB35, CCR6, SCGB2A2, S100A10, IGSF6, SLC23A1, DUXB, ABCG2, PTK2, PPP1R2, RTRAF, PTPN9, FPR2, TYSND1, CNOT10, MARK2,
PCDHGB2, TMEM186, ZNF747, DAZAP2, FBXL18, RAD54L2, PFKM, SERPINB10, APOA2, ASIC2, CD36, VPS13A, CACHD1, LGALS9C, SERPINI2, KLRB1, GOLGA7, KRTAP3-1, UGT2B7, F2RL2, MT1HL1, BBS1, OR4D9, ECRG4, CNTNAP1,
FTHL17, LSM14A, MEF2B, BORCS8-MEF2B, RPL27, NBPF19, LRP10, ITLN2, PIP5K1B, BRSK1, TTL, IRF7, ASXL2, ITGA2B, NCOA4, GATM, AFG2B, TRAPPC14, CPHXL, LCA5L, ZNF345, CSE1L, H2BC12L, CDHR1, CC2D1B,
APOBEC3C, GTF2F1, SPAST, ADGRG3, SUN5, OAZ2, ARHGAP12, SLC38A1, B3GNT5, SLC9B1, TTC29, ZBED1, DHRSX, SFTPA2, ARHGEF9, DCAF8L2, WWOX, NTMT2, CHGA, CREB1, GPC6, MINDY4B, POLR3K, TRO, NGEF,
WBP1L, FAM90A23, VCPIP1, SH2D1A, P2RX3, OR10V1, TMEM94, FOLH1, OR51B2, TNFRSF11B, LRRC2, EIF4EBP3, CLDN23, DEFB103B, PTPN12, TNRC6B, ANO7, CALHM3, ZNF140, ISG20L2, TCP1, UGT1A6, SLC6A11, PCDHA7, LMAN1L,
PCDHB16, MED12, MLIP, DNASE1L3, CTSO, FNDC5, SARDH, ADAT1, TAAR6, BDH2, CCDC83, FNDC3A, IKBKE, PRAMEF8, TMEM176B, OR2T27, EPB41, MAP3K13, HOOK3, RPS12, ZNF221, RERG, MRM1, PHKB, CD52,
HNRNPCL3, TRAF5, ERCC5, ZNF223, FAM236C, PRKAG2, DOCK2, KRTAP13-4, IL27, EAF1, CARD18, SMOX, RCAN3, GARIN4, LCN1, TDRD3, KRTAP12-1, GPBAR1, KIF9, SCYGR6, TAF7, DNAJC25, DNAJC25-GNG10, PLEKHH2, TMEM106A,
TOP3A, GNA12, COMMD2, TSPAN8, ATP13A1, UBL4A, TRIP11, ALPP, FBXL22, ZSCAN30, SPDYC, SDR42E1, BTBD10, GJA10, TMEM202, CFAP221, PSME3, LMNTD1, KRTAP9-6, FCGR2C, OR10W1, TRIM39, SPARC, TPM4, SPATA24,
RIMBP2, KRTAP9-4, EFHC2, PLEK2, ZNF296, KRTAP20-2, CDH15, EXOC1, OR2B6, KRTAP11-1, CKMT2, RNF215, KCNC4, GEMIN4, PAX4, TLR4, APOBEC3G, PCDHB10, GSPT2, ZNF672, LARP1B, GDPD4, ARF6, HSD17B13, ENOSF1,
IGF2BP3, SFT2D1, NDP, SAPCD1, LPL, CLIP4, LPXN, MPDU1, CMTM7, TSNARE1, SLC25A53, ZFYVE1, TMEM256, SMIM7, MAP3K7, TRIM3, EBF1, SUSD3, LIPC, RHEBL1, DCAF12, THRSP, SPATA19, TMCO1, USP53,
SLC27A5, GTF2F2, PTRH1, WTAP, F2RL3, LRRC55, KPRP, TCF23, FMO3, MAPRE3, TMEM121, ZNF396, GIGYF2, XG, AGXT2, TNFRSF10B, UFC1, DIAPH1, VAV1, CCL11, S100A2, CHMP6, PVALEF, OR2J3, ANGPT1,
CD226, OR10D3, KCNK15, PRRG2, HTR4, PCDH12, UTF1, RXFP1, IFNA7, MNDA, PTP4A3, DPEP2, CCDC57, OPTC, SNRPA1, MAGEB6B, OR51F1, POMP, CCDC69, PLPPR1, AARD, CRTAM, ATAD2, GLIPR1, RPL6,
RHD, UFM1, FBXL15, ECM1, TBATA, SELENOM, SIRPB2, N4BP1, GIMAP8, OR6M1, CCL15, TOMM40, CCL24, SFI1, LIN9, TMC1, OR6S1, NIM1K, DUSP21, RANBP1, BTN3A3, GBA3, EXOC3L1, VRTN, ABCD4,
MPL, TSSK3, LAMB3, OR2L13, APOB, FERRY3, TIAL1, ZNF286A, ZNF547, APOA1, PLEKHO1, ZNF518A, ZNF195, PSMA5, LOC105378220, TEX12, RTL1, ZNF544, PSAPL1, STK31, SLX4IP, VPS52, RPS18, GSR, REEP3,
DEFB119, LRRK2, SMIM26, NPPC, OR1N1, CS, DDX39B, FBXL7, TBXT, PCP4L1, OSTC, KRT8, CRYZL1, SPA17, MINDY1, PRUNE1, TECPR2, CINP, GZMA, CHAMP1, CRYZ, FAM110B, EIF3CL, COL6A2, ZWINT,
PLG, TGFA, EPDR1, VIPR1, CASP12, IDH3A, CCNE1, RMI1, NADSYN1, AUP1, AMBN, KRTAP5-1, OR4F15, LYZ, OR10Q1, RD3, KAT7, H4C7, IFNL1, KRTAP27-1, MAGEB17, ATP10D, IRAK4, ERVK3-1, OR2T7,
UBE2B, ANG, H3-7, CRY2, ZNF560, GUCA2A, RCC2, MATN1, GTF2I, HMGB1, PSMC5, KCNG4, GJC3, RBM47, MMP7, RP9, ZNF837, CDKL3, MYLK3, GAR1, BRIX1, COL21A1, BEND5, MAGIX, CCL8,
RPS6, NECTIN3, KRTAP19-8, RUFY4, BCO1, STEAP4, TTI1, RPRD1B, KBTBD8, CSNK2A2IP, GLYAT, OR5B17, CNBD1, CTAGE8, SNRNP40, CRIP3, CTC1, HS3ST1, FAM221A, PTCHD3, XDH, MLLT1, CLDN24, PLPP6, PHF5A,
BOLA1, H2AC21, ZNF454, RSPO3, SLC26A7, GLYATL3, CYSLTR1, HNRNPA0, FAM90A7, FAM90A12, FAM90A11, FAM90A22, GRK6, MAN2A1, RAB29, OR2J1, NECAP1, RBM33-DT, CCDC14, KCNF1, XKR9, RBPJL, ZNF367, GCA, ARPC1B,
SPIRE2, NELFE, RFTN2, CYGB, SLC5A9, KRT12, FAM90A24, P2RX1, KRTAP22-1, CAMK1D, CDH13, NPIPB13, INHBE, OR4K17, DMPK, ZNF184, RPP38, SLC25A32, FBXO24, SHCBP1, TRA2B, PLGLB2, TRMT10B, CKLF, TK2,
CKLF-CMTM1, GKN1, PRR30, MBNL1, OR11A1, ADAMTS19, EXOC4, PDE6H, TMBIM4, WFS1, PRPS2, IL2, FAM13C, HMGN5, RPS6KA4, CYRIA, ACTBL2, ZNF384, RGS14, GSTA4, NCEH1, SNORC, CAPRIN2, RBP1, NR6A1,
PKMYT1, CTAGE15, TTLL6, GRAMD2B, EEF2K, LRP1B, PCDH10, PUF60, ADAM15, CASP1, GSTT4, EXOSC8, OR6C70, SLC25A16, OSGEPL1, NXT2, DHRS3, NDST3, OR10A3, VHLL, TNFAIP8, ULK1, DHX8, PAGE2, PCDHB12,
MMP27, OR6X1, TMEM52, WFDC9, STK36, PLAC8, MYCBP, WDR19, DCTN2, PCGF6, IL5, DEFB127, ZNF572, KRTAP10-8, CHPT1, BBLN, ECSIT, FCRL3, TDRD15, SSR3, SHC1, SMCO3, TNFSF14, CLEC5A, IL12A,
PLAC1, CD48, RTP2, TCP11X2, NKG7, PLCB1, KNOP1, NKAPL, DNAJC5B, STAB2, ACAP2, CCDC50, MAN1B1, CIRBP, SLC33A2, POU4F2, HSPB7, TMEM239, NCAPG, MLPH, PXDN, KIF5C, CRISP2, CCDC15, GPR15,
EVA1A, PARP14, SPATA31A3, TMT1A, FOXD3, OTP, SUDS3, PCDH17, GPRC5D, OR5V1, FBXO43, ZMYM6, SSRP1, SPATA31D4, SPATA31D3, LZTS1, MYH15, CENPC, RPP40, CELSR2, BDKRB1, NRL, HOXB8, CCR3, ORC5,
PRKD2, BRS3, CLDN22, ZNF92, KRTAP25-1, TEX13C, FAM50B, ADAMTS14, OR52K1, PPARG, ABCB1, TBXA2R, BCL2L2, TNFAIP3, TPM3, AIF1, SPATA3, VPS41, SNRPE, OR2W1, KIF20B, ARL2, RPL26L1, PDCD1LG2, CHEK2,
MIDN, ATM, ZNF521, SPAG11B, MRGPRD, PCGF5, XAGE1A, HNRNPAB, ZNF519, FOLR2, ZNF500, SEMA4C, TTR, PRAMEF4, OR1S2, IL9R, MEIS1, GRK3, MOCOS, SPRR2E, PTP4A2, TNFRSF1A, FAM76A, FPGT-TNNI3K, PNPLA7,
PTPRA, CR1, APOBEC3F, POLR3C, S100B, PRAMEF11, CD9, TMEM168, PCDHA5, PSRC1, FBXO22, CTSG, TMEM47, MNS1, SDF2, MIEF2, SARS2, DNAJC18, IL13RA2, TVP23C-CDRT4, CD3E, NIT2, EXOC5, NBPF12, CNRIP1,
LEMD2, F12, NMUR2, SNRNP27, SLC25A17, TBC1D31, OR8B8, SAMD9L, GLB1L2, PADI3, CCR5, TCP11L2, MRNIP, VDAC2, CCDC12, GJE1, CHRDL2, LSM3, RPLP0, IRF5, IPO8, RNF32, PDE6B, PLAAT1, GAS2,
BCAS1, SLC51A, ZDHHC19, DPPA3, OR11H7, UBE3D, TPH1, RLBP1, TMEM267, RFWD3, S100A8, GATA3, ZNHIT1, SPHK1, EIF4A2, PAH, PLXNB1, RNPEP, FAM229B, VSIG10L, HSPA4L, HMSD, STARD6, HSCB, ELOF1,
POLR1A, OR4K1, CYFIP2, ATP6V0A2, KCTD12, HOMEZ, ATP5ME, MATR3, UNC93A, LIN7C, LRRC37A3, TMBIM6, LASP1, CDK1, USP50, HMGCR, MTMR6, GABRP, PHB2, ETFDH, NBPF1, ARMCX1, TIMELESS, A4GNT, ROS1,
SASH1, CYP4A22, TMEM121B, FAM90A26, ELP2, SOX12, FBXL17, NOTUM, GOLGA6L7, TTC13, RRN3, ROCK2, UBE2A, PIGBOS1, CACNA1E, FUT3, LRTM2, NFX1, CAMKMT, PREPL, BICDL1, KPNA7, PGGT1B, NDUFAF1, RFPL4AL1,
EIF1AD, SPOUT1, NETO1, ANKRD34A, DHX38, TCHHL1, ALKBH5, CTSL, NGRN, ACTR10, RABGGTB, ARID3C, S100PBP, CEP95, PCDHB13, RPS15A, TPSB2, DGCR6L, OR7C1, CSF2, CPT1B, DMRTC2, HNRNPA1L3, INKA2, PARD6B,
MOB2, ATF3, MYOM1, GLRA1, S100A4, S100A3, ZNF365, EPB41L1, OR5M8, WDR6, TM4SF1, SNX6, CREB3L4, ZNF480, ZNF143, MOGAT3, ARAF, PERP, FGF16, OR5I1, TDP1, ASF1A, ARRDC4, TNFSF9, RBM28,
DBX2, USB1, GPR151, AIFM2, CYTL1, OR56A1, HLA-DRB3, EXD2, PCDHB7, ETF1, CREB3L3, B3GNT3, CPSF6, SLC4A5, L3MBTL4, ACKR4, AKNAD1, CLCC1, FUS, PYGL, RGL2, HSPA13, ABCB9, ZC2HC1A, NSG2,
CARD16, MKS1, TRMU, SERPINB3, SERPINB4, OR10G6, NDRG4, TAF13, TMEM253, AHCYL2, RPIA, EIF2AK3, EXOSC1, ZDHHC16, TRHDE, KRTAP12-2, OR4P4, SYK, ANGEL2, GP9, PRR27, PTGR1, SLC38A2, ATP5MF, ATP5MF-PTCD1,
SEMA3A, TPRX2, THBD, CEACAM5, POU2F3, MYOCOS, MYH7, PROSER3, HSPB6, APBA2, SUPT4H1, MRPS34, PSMB2, GK, NSUN3, DHFR2, SHISA5, ACTL10, MED23, ENPP3, GPR34, MGAT4A, SEPSECS, YEATS4, ZC3H4,
PRSS21, RHOQ, ADSS2, ETDB, MAK16, MANBA, ZNF836, EPX, MKNK2, SEM1, KLRC4-KLRK1, CDY1, CDY2A, DNAAF3, DENR, BRD2, CD2BP2, UBL4B, SCYGR10, AMHR2, NOPCHAP1, ARL6, GOLGA8B, SPARCL1, NOL4,
LCE1E, ADAMTS15, DIRAS2, KRT75, MARK4, APEX1, FRMPD4, PLCH1, ATP5F1E, OPN1LW, SYNGAP1, KRTAP10-5, SEC22C, PPWD1, NICOL1, SF3B2, CCDC159, OR11H1, OR11H12, GRINA, ATG101, RP1L1, KRTAP4-12, CYP7A1, MTERF3,
BCL2L2-PABPN1, KIF24, CYP3A43, FBXO2, HTR3C, PALD1, THOP1, CABP1, FXR1, SYNE2, MT1A, NBPF6, SPATA16, COQ4, SIAH1, ZNF705A, CLNS1A, SLC49A3, PCDHA6, CPNE1, PLCXD2, AKAIN1, STPG4, POTEB3, TMEM164,
PPP1R12A, CRABP1, AP2M1, SYCP2, MCCD1, PSG3, PSG11, SLC25A19, TBXAS1, AVL9, ALDH3A2, MAGEB1, HYLS1, TRAF6, RAG1, SAGE1, MMP24OS, OR8K3, GTPBP8, ENO4, MRPL10, LRRC46, OR52E4, TIMD4, PRPF8,
PIK3R4, PCYOX1L, FXYD5, MDM4, SLC25A35, DOK7, SERPINA2, SCN3A, SMIM8, MFNG, SYT1, OSGEP, MLLT11, OR5T3, PGM1, ITGB3BP, SSX3, ZNF581, ZNF580, SEC31A, THAP9, HSPA4, FANK1, DHX32, ACP7,
IL36RN, RNF144A, CSAG2, AOPEP, CD69, WNT3, WNT9B, ELAPOR1, OR13C2, SENP7, LACTB, ZNF502, KLRC2, CNEP1R1, HCAR1, PDE6G, KRTAP5-4, DBF4B, RND1, CTXN2, MED31, GALNT15, PIRT, MRPL34, KRTAP4-1,
HIP1R, SPSB1, FRRS1L, H2BC3, CCDC27, PTGER4, KIZ, PXMP2, LHX6, COL1A2, ITGA2, IRGC, ADORA1, MAPK13, EVI2A, TEX19, GSTM1, GSTM5, EXOSC10, TELO2, DTD1, RAB27A, COL13A1, ADAM21, SYNJ2BP,
SYNJ2BP-COX16, A1BG, NPY, SCRN1, NEDD4L, RAB26, LARP4, MAP4K4, SLC35F2, RAB39A, CILP, MBTPS2, ITGB3, OR2T34, SARNP, ORMDL2, CDPF1, SNX21, TNNC2, RAB11A, PTGES2, BAG4, SMIM23, DTNBP1, GUCY2D,
ARHGEF12, EIF4B, TAS1R2, MYADML2, MYPN, OTULIN-DT, RPL39L, DIDO1, FDX2, OR6T1, CYP21A2, KCNK16, SENP1, AQP12B, ACSS2, KIR3DL2, LARP7, FBXO47, TREX1, BHMT2, P2RY13, AGR2, HTR3B, ZMIZ2, IL20RB,
NR5A1, SPEF2, NFE2L2, POLN, HAUS3, HES3, FAM216B, SETDB2, CTRC, KRTAP5-3, TGIF2, TM4SF18, CC2D2A, SAA2-SAA4, EID1, ATP6V0A1, SUGP1, MYO1G, ADAM29, PAX1, LEMD3, ADRA2B, ZC3H7A, TMEM135, NHLRC3,
UTS2, MAVS, CHIC2, ASCC1, TBC1D7, PRODH2, GLT8D2, HCFC2, KIAA2013, TAF11L2, APOL5, E2F6, TAS2R7, SPDYE8, MYO1H, OR5M9, GNE, RBAK-RBAKDN, MTHFD2, MTAP, ZRANB2, RASIP1, MARCHF2, GTF2H1, HPS5,
ZBBX, BPIFC, RAB12, HLA-DRB1, CFAP276, NACA2, PDCD6IP, MORN2, DHX57, SEC22A, E2F4, VGLL2, IFT140, CRAMP1, KRTAP13-2, GCSAM, PPP6C, STK40, FBLIM1, CCDC141, EFCC1, MALT1, FAM163A, CORO7-PAM16, ATP5MC2,
XKR3, ATP6V0C, ACACB, KRTAP10-1, DUSP6, APOM, CDKN1B, SPATC1, TUBA8, ZNF354A, TOPBP1, PTGER1, TCEAL4, ODAPH, OR5H14, CIB3, SLITRK4, DEFB128, CPNE2, CCR2, DEFB4B, PANK2, GIMAP1, GIMAP1-GIMAP5, SLC13A5
